Organism: Xenopus laevis
Source: Gene Ontology annotations
Aspect: biological process
Evidence codes: IEA electronic annotation

Genes annotated directly (1):
- etfrf1.L (electron transfer flavoprotein regulatory factor 1 L homeolog): acts upstream of or within, IEA

GO term: negative regulation of oxidative phosphorylation
Any process that decreases the frequency, rate or extent of the chemical reactions and pathways resulting in the phosphorylation of ADP to ATP that accompanies the oxidation of a metabolite through the operation of the respiratory chain. Oxidation of compounds establishes a proton gradient across the membrane, providing the energy for ATP synthesis.
Identifier: GO:0090324
Parent terms: is a regulation of oxidative phosphorylation; is a negative regulation of cellular respiration
Regulates: negatively regulates oxidative phosphorylation
